# spinal cord sacral region

Organism: Mus musculus
Source: Alliance of Genome Resources curated wild-type expression
Aspect: anatomical structure

Genes expressed here (2):
- Rbp1 (retinol binding protein 1, cellular): (TS22, RNA in situ) PMID:10449983
- Tafa1 (TAFA chemokine like family member 1): (TS28, knock-in reporter) PMID:32123192

Identifier: EMAPA:37052
Parent terms: is a spinal cord region
